Organism: Macaca mulatta
Source: Gene Ontology annotations
Aspect: biological process
Evidence codes: IEA electronic annotation

Genes annotated directly (3):
- DRD2 (dopamine receptor D2): involved in, IEA
- DRD3 (dopamine receptor D3): involved in, IEA
- DRD4 (dopamine receptor D4): involved in, IEA

Further genes annotated to more specific terms (5):
- GABRB2 (gamma-aminobutyric acid type A receptor subunit beta2)
- GABRB3 (gamma-aminobutyric acid type A receptor subunit beta3)
- HRH1
- DIAPH1 (diaphanous related formin 1)
- GABRG2 (gamma-aminobutyric acid type A receptor subunit gamma2)

GO term: response to histamine
Any process that results in a change in state or activity of a cell or an organism (in terms of movement, secretion, enzyme production, gene expression, etc.) as a result of a histamine stimulus. Histamine, the biogenic amine 2-(1H-imidazol-4-yl)ethanamine, is involved in local immune responses as well as regulating physiological function in the gut and acting as a neurotransmitter.
Identifier: GO:0034776
Synonyms: response to histamine stimulus
Parent terms: is a response to nitrogen compound
Child terms with annotated genes: cellular response to histamine (5)
